Organism: Homo sapiens
Source: ChEA3 tissue library, innate immunity
Content: genes co-expressed with the factor in samples of this tissue

Co-expressed genes (300):
ZNF608, NTRK2, TMEM47, ZFHX4, TRIM2, NBEA, LIFR, RFX3, PPP1R9A, KIF1B, ERBB4, FIGN, QKI, ZIC3, ERC2, NR3C2, LRCH2, MAGI3, CLVS2, TOX3, SOX9, LRRC4C, RORA, DACH1, VGLL3,
LRP6, LRP2, TMEFF1, FZD3, TENM1, EDNRB, ASXL3, PTPN21, WNK3, SCRN1, AKT3, PDE3A, EPHA5, FLRT3, FNBP1L, WNT3, AFDN, GAB1, TRPC1, FAT3, TMEM178B, ZNF711, RUFY3, AKAP6, APP,
SCN3A, PREX2, DCC, STOX2, PEG3, MPDZ, PARD3B, ADGRB3, TENM3, ZIC5, CSRNP3, MAP2, CTNND2, RELN, KIF21A, MBOAT2, NOS1AP, ZNF354C, UNC5D, DCX, GRIA3, PGAP1, ENAH, MYEF2, PCDHA6,
GRIA4, MAGI1, PCYT1B, RFTN2, CACNA2D1, ABI2, POU3F4, RP3-403A15.5, ADGRL3, THSD7A, CDON, PNMA2, ROBO1, COL4A5, CNTN4, TTC3, LRP4, EPB41L4B, ANKRD50, PPFIA2, CXADR, COL11A1, CRISPLD1, KIF5C, TNKS,
ZNF532, WASF3, PCDH17, GOLGA2P10, PAK3, KIAA1549L, MAP6, WNT7A, ADGRL2, ZNF536, PPP1R3C, MTX3, SLC16A14, NFIA, EFNB2, IRS1, EGLN1, MDGA2, GLI3, ROBO2, DZIP1, SOX11, POU3F2, PCLO, PTPRZ1,
SDK1, VANGL2, MN1, NOL4, LRATD1, KIT, YAP1, RAB3C, FAT4, PAX3, MAP1B, PYGO1, MTCL3, SOX4, KLHL23, YES1, PLCH1, PRICKLE2, NCKAP1, ADCY1, SPTBN1, NEO1, ANK2, RUNX1T1, MEGF10,
PFN2, MID1, PCDH18, CNN3, DCLK1, GRID2, NSD3, CXXC4, CNTN1, DHX40, BNIP3, SLC35F1, NRG3, CASK, SETBP1, RCN1, LRATD2, MCC, FSTL5, ARK2C, ELMOD1, CADM2, ZIC1, RBFOX2, KIAA1549,
DLG5, NCKAP5, PDZRN3, LIMCH1, ARL10, GPM6B, CHL1, EML5, DLG2, MYH10, PCDHGB7, KIF3A, BSN, CASD1, DDAH1, SCAMP1, PTPRF, ARHGAP21, CACHD1, PCDHB10, ST8SIA1, RSF1, KIF5A, SGCB, NOVA2,
HACE1, BICD1, CDKL2, GOLGA6L9, FIBIN, MMP16, ARFGEF3, ZFYVE9, SEPTIN3, GREB1L, PCDHB2, MASP1, ELAVL2, GAREM1, LRRC7, SCHIP1, ADCYAP1R1, DPP10, NEUROD6, FBXO11, ASCL1, MAPK10, IGFBPL1, TMEM132C, TNIK,
CDH2, FAM171B, RCOR2, CRB2, PCDH7, EBF2, SYT1, CADM3, PCDH10, NINL, JAM2, AGAP1, PTPRD, SNPH, RCN2, DENND5B, KATNAL1, IRX2, TMEM200C, NMNAT2, TJP1, ABAT, LCA5, PABPC5, LRP1B,
KAZN, MYO5B, AUTS2, IRX1, KCNQ3, SCN3B, PBX1, MSL1, SLAIN1, CADPS, CAMK4, STK39, SEMA6A, MTURN, WWTR1, STON1, SYT16, IFT172, NEUROG2, SYT11, PDE9A, PLEKHG1, NAP1L1, PLXNA2, PDE1C,
TENM2, NUDT3, PTPRG, FHOD3, GPR161, PCDHA11, TRIM45, GRIA2, NR2F2, RAB6B, OGA, SPHKAP, TMEFF2, SERTAD4, LRRTM2, SMARCA1, CCDC102B, ITSN1, LSM14A, GRIA1, TMEM65, PREPL, RFX4, CNTN2, FAM184A

Transcription factor: TET1 (tet methylcytosine dioxygenase 1)
